# Ramond-Elliott neurodevelopmental syndrome

Organism: Xenopus tropicalis
Source: Alliance of Genome Resources disease annotations
Evidence codes: IEA electronic annotation

An autosomal dominant intellectual developmental disorder characterized by global developmental delay, hypotonia, delayed walking or inability to walk, impaired intellectual development that is usually severe, and poor or absent speech that has material basis in heterozygous mutation in the TRA2B gene on chromosome 3q27.

Associated genes (1):
- tra2b (transformer 2 beta homolog): implicated via orthology, IEA based on TRA2B (Hsa)

Identifier: DOID:0070715
Parent terms: is a autosomal dominant intellectual developmental disorder
